Organism: Homo sapiens
Source: Harmonizome dataset DISEASES Text-mining Gene-Disease Association Evidence Scores
Set type: disease
Association: gene-disease associations from automated text-mining of biomedical literature
Measurement: association by text-mining

Genes (780):
OPRM1 PNOC PDYN POMC OPRL1 TAC1 PSENEN NPFF TRPV1 CNR1 FAAH AP1M2 CCK GRN AP2M1 SLC67A1 NOL3 FOXP2 NTS FOS OPRK1 CCKBR NPS PTGS2 MME
SP6 PENK TRPM8 CYP2D6 TACR1 HTR3A CYP2D7 ZC3H12D HTR1A CALCA CHRNA4 MGP NPVF MAPT CCKAR CRH KNG1 NPFFR1 F9 CHRM3 TRPA1 ARRB2 CBS C9orf72 MGLL
NPFFR2 JAG2 GABBR1 SST SEMA3A HAND1 P2RX3 PLAT LRP5 NGF MLX NDUFB8 TARDBP RGS20 BCHE KCNJ9 SCN10A UGT2B7 ACHE GSTM1 NPBWR1 COMT L1CAM ADRA2C GRIN2B
AMY2A LGI1 MLH1 ADCY2 NTSR2 ADRA2A PDSS1 HCRTR1 LBR A4GALT IL6 NOVA2 PTGS1 MCOLN1 ABCB1 CNR2 TRPV3 CNTNAP2 FUS MRPL49 RGS7BP EPGN CHRM4 DBH GRM5
CYP3A4 AVP IL1B ANPEP SLC1A2 INS SSPOP TRH NPY F2 CRP DLL1 TPH1 CORT OXT ALB HAND2 SLC16A8 RGS17 ARRB1 FOXP1 KCNJ6 BDNF SH3BP5 PTH2
PRLHR CNOT2 HCRT GAL DLD RDH11 NDUFS7 PTN PRB3 F3 NPR1 GUCY2C GALR3 GNPTG ADORA1 DIP2C CACNA1H MRGPRX1 PTH2R EIF4G2 GRM1 TYRL TAC4 INPP5J TES
KCNQ2 IRX2-DT NAGPA PSTPIP1 RASD2 BOC GOLGA6L2 ZDHHC3 DAO APOE CLDN11 GRM2 KIF24 ZNF280D SRSF10 RHOA ARG2 PRL CGA ADRA2B TBX3 DRD2 CACNA1B LAP3 MUC5B
CALM3 CALM2 MGAM OPRD1 CALM1 ATP2C2 TRPC7 RGMB RPIA GRIN2A SCN9A HINT1 KLK3 EDNRA PRRC2A IRF6 ZRANB3 ERAS CPN1 GNB5 LY96 TNF TCEA1 GPR27 SLU7
RAP1GDS1 NDUFS4 MLST8 UMPS PIGM UBAP2 SLC6A2 FGF7 CREB1 SMUG1 QRFPR TLR4 PSEN1 NPB SLC22A20P PSG3 MMD DCXR CHMP2B TRPV2 CCNJ TRPV4 CMIP CYS1 GNPTAB
ELP4 ALYREF NPW HTR2C ITGA2 FAM120A KIAA0319 PER1 KAT8 PPP1R14C KCNJ3 PSMB4 P2RX4 KMT2A KCNJ12 WNT10A SLC6A4 ZCCHC7 CAMK2G PRLH SLC6A8 CD6 PLOD1 CBY1 SERPINC1
GCG PDCD7 FEV ASPSCR1 LUM RGS12 MARCHF6 PSD2 A1BG TFIP11 PER2 ISL2 CHAT VCP SLC35A2 ACE ATP13A4 TAP1 SCN3A POLR1C MC1R CTTNBP2 NAALADL1 CD38 F8
MARCHF7 VASP PIK3C2A BET1 PPIG ABAT PHF3 RGS6 ITPA KCNQ3 PROS1 CNTNAP4 THTPA ATP1A2 CD59 SLC17A5 AIF1 FSCN1 KCNA1 FRS2 ASRGL1 CD2 GRP EDNRB TH
LYVE1 GFAP C1QTNF5 ARL6IP4 RPAIN PNMA2 TRAPPC9 REN SCN8A ACRV1 APEH SLC6A9 NMUR1 KCNT1 PDZD4 GRM7 ZMYND11 MAX XYLT1 CNTN3 SLC6A1 VASN RHOC S100B CTBS
CNRIP1 HLA-DMA SP9 ANK1 PTK7 SNRPD1 RGS9 DRD1 HP CHRFAM7A KANSL1 HPR ASIC1 SMCP F2RL3 EIF4E3 CDH12 PSG2 IL10 TBX1 HRH2 WDFY2 PODN CAPS2 CSTB
CALB1 AGPS PPARA RGS7 GDNF SNX27 TTR TRPC3 GALR2 RNASEH2B SCN11A ACOX3 SEMA6D MYL4 PPP4C TNNT2 GALR1 P2RX7 PSMC6 DGKG GPR18 HCN4 GCH1 ANKK1 GAD2
CD4 HCN2 FTCD FBXW2 KDM5C SEPTIN14 DCUN1D1 GPM6A SIK1 NOCT NT5M PDS5B PIGT UGT1A8 TEF GJA1 LTF OXTR CX3CL1 CLIC6 NOTCH1 TP63 GCFC2 NAP1L2 NCBP3
NCF4 PDE5A ATF3 CKAP5 POLI GRIK1 DGKB GPR3 IVL WLS RGS3 LCK SGSM3 DECR1 CSAD GOT1 PDE2A SELENOI RGS11 MYRF SOX18 AQP4 GAMT HFM1 CRLF1
NKTR HSPA9 DBI HBD CRHR1 PRNP HBB TNS3 PLIN1 EIF2AK3 LORICRIN MPIG6B FOSB ADK CAMP ADAMTS2 PPCS ALPG PIK3CG ALPP ADORA2A CHRNA2 ALPL SLC27A5 POLL
MCM8 NTF3 GOT2 NTSR1 NTF4 TACR3 IGLV1-47 PLA2G2A SLC50A1 FBXO17 GLDN MRPL19 DBP PNMT HVCN1 FOLH1 ACSM2A PGRMC2 AVEN COPS2 GBX2 RGS19 LHB FAT2 ATAD3A
LAX1 NPPB NDUFS3 CX3CR1 CHRDL2 CA3 SERPINB6 CACNA1A ZDHHC17 DGKE PAICS F5 MN1 GRK3 EDN1 CYP2J2 KRT86 EXOSC8 PTS GPR35 GABRA4 UBIAD1 AMPD2 SCN4A ARAP2
RGS4 CRCP SETX APTX MBP DEDD SACS MECP2 DNAAF4 POLD1 TCF12 BCS1L CDKL5 PSEN2 CDR2 YWHAQ TXNDC9 ROBO1 NPHP1 PIK3R5 BBS2 TMEM216 MDFIC SLC20A2 FLAD1
CNTNAP1 APPL1 LSR MRE11 TMEM231 PARP11 NPHP4 TTPA CRABP2 TREX1 ATCAY INPP5E PNKP FANCL CRACR2A ATM ELP1 AFP PAPOLG CC2D2A LIG3 TSPAN9 XRCC1 AHI1 TRIM15
PCBD1 ATP1A3 TRIM10 MRS2 RD3 TRIM26 HIF3A LIG1 B3GALNT2 ATP8A2 DRD5 NPHP3 COQ8A RNASEH1 DDX19B TAGAP GBA1 SLC25A20 IQCB1 LIG4 KCNK9 SH2B3 GRID2 GJB2 BCO1
QDPR ATXN3 XRCC4 ARL13B PPP1R3A GALT TWNK ERC1 LSS SRPX2 STX6 POLG NAGLU DARS2 SYNJ1 MOBP NRCAM SLC38A4 AFG3L2 HOXA1 EHD1 H1-2 ZFYVE26 NUMB ABRA
TMEM67 ZNF569 ZNF501 ZNF629 ZNF763 MFGE8 TMEM106B ZNF44 BCL6B MAPK1IP1L CRPPA ADGRG1 RAI1 CUL4B ST14 NOTCH3 PHGDH RAB38 NCS1 MTDH AADAT SERPINA6 NOTCH4 CP HSD11B2
CTPS1 ADAM23 AGL CNTN6 ZNF436 SLC25A3 BRWD1 FXYD3 OFD1 PNMA1 MNDA CABIN1 PPA1 MRI1 SLC6A6 SKI ADAM22 PROP1 RPS6KB2 CTSB EXTL3 GJA3 PPT1 MDC1 RAP1GAP
AKR7A2 SPG11 SIX4 ZBTB48 NIPA1 ANK3 ATP10A GOLPH3 CDR1 HES2 PRRT2 SGO1 HNMT CMAS ENO2 FBN2 ADAM28 MB POMT2 FGF8 MEA1 HERC2 RAB3GAP1 MBD5 CRYAB
GABRA5 FGF9 ADO BCL11A TOMM40 ALLC FXN RBFOX3 TNFRSF1B CACNA1C TPRG1L SYP SPINT1 ZKSCAN7 NBN FHIT PKHD1 TNKS GCDH ADAMTS13 APOC1 POMT1 CEP290 PLEKHG4 OMD
SOX3 OR6B2 MAP1B POMGNT1 PEG10 GRHL1 EFNA5 RFXANK AKAP13 PBK CHRM2 UBAP1 NSF SETD2 SLC7A11 NELFCD TIE1 F12 HTN3 GABRB3 NSD2 NRXN1 SNCB SLITRK1 PMM2
NHS RER1 CHURC1 LRRK2 PRKCI SASH1 RIN2 RDX GPR176 CDH3 MARVELD2 PC SETD1A NPTX2 OCA2 USP5 PARP1 THEM4 PPARGC1B FKRP GPBAR1 CFD TSPO MARS1 SHH
AUTS2 LYRM4 DCDC2 TSPAN7 SOS1 PTPN11 UBE3A ENTPD1 SLC5A8 SLC5A7 CYLD IL2RA MTHFR IL4 CHRNA7 DLG3 FLNA PLG ITGAL SOCS3 PHB2 PROK2 CASK PTPRC SEBOX
BIN1 ALAS2 ABCG2 GAS2 INA

Gene list: communication disorder
A specific developmental disorder that involves specific developmental disorders of speech and language. (Human Disease Ontology, DOID_2033)
